Organism: Caenorhabditis elegans
Source: Gene Ontology annotations
Aspect: molecular function
Evidence codes: IBA biological aspect of ancestor; IDA direct assay; ISS sequence or structural similarity

Genes annotated directly (2):
- pde-5: enables, IBA; ISS PMID:16624912
- pde-1: enables, IDA PMID:23940325

Genes annotated directly: enables, IBA (4):
pde-2, pde-3, pde-4, pde-6

GO term: 3',5'-cyclic-GMP phosphodiesterase activity
Catalysis of the reaction: 3',5'-cyclic GMP + H2O = GMP + H+.
Identifier: GO:0047555
Synonyms: 3',5' cyclic-GMP phosphodiesterase activity; cGMP phosphodiesterase activity; cGMP-specific phosphodiesterase activity; cyclic GMP phosphodiesterase activity; guanosine cyclic 3',5'-phosphate phosphodiesterase activity
Parent terms: is a 3',5'-cyclic-nucleotide phosphodiesterase activity
Child terms with annotated genes: calmodulin-activated dual specificity 3',5'-cyclic-GMP, 3',5'-cyclic-AMP phosphodiesterase activity (1)
